# Aphthous stomatitis

Organism: Homo sapiens
Source: Enrichr library Rare Diseases AutoRIF ARCHS4 Predictions
Set type: genes associated with a disease
Resource: https://amp.pharm.mssm.edu/geneshot/

Genes (200):
ABTB1, ACSL1, ADA2, ADAM8, ADCY7, ADGRE2, ADGRE5, ADORA2A, AKNA, ALOX5, AMPD3, AOAH, AP5B1, APBB1IP, APOBR, AQP9, ARAP1, ARHGAP25, ARHGAP27, ARHGAP30, ARHGAP4, ARHGAP45, ARHGAP9, ARRB2, BCL3,
C3AR1, C5AR1, CASP4, CASP5, CCDC88B, CCR1, CCR5, CD4, CD53, CD68, CDC42SE1, CEBPB, CFP, CHST15, CLEC4E, CORO1A, CSF2RB, CSK, CTSS, CTSZ, CYBA, CYBB, CYTH1, CYTH4, DHX58,
DOCK2, DOK3, DPEP2, EFHD2, EHBP1L1, EHD1, ELF4, ELL, EMILIN2, EVI2B, FCGRT, FERMT3, FGR, FMNL1, FPR1, FPR2, GBP2, GMIP, GNAI2, GPSM3, GRK2, GRN, HCK, HCLS1, HELZ2,
HK3, HLA-A, HLA-B, HLA-C, HLA-E, IFNGR2, IL10RA, IL17RA, IL6R, IRF1, IRF5, IRF9, ITGAM, ITGAX, KLF13, LAPTM5, LCP1, LCP2, LGALS9, LILRA6, LILRB1, LILRB2, LILRB3, LILRB4, LITAF,
LRRC25, LSP1, LYN, MAN2B1, MGAT1, MOB3A, MPEG1, MX2, MYD88, MYO1F, MYO1G, MYO9B, NADK, NBEAL2, NCF1, NCF1B, NCF1C, NCF2, NCF4, NCKAP1L, NFAM1, NFKB2, NINJ1, NLRC5, NOD2,
NPL, OGFR, OSCAR, PARP10, PARP12, PIK3AP1, PIK3CD, PIK3R5, PILRA, PLBD1, PLCB2, PLEKHO1, PLEKHO2, PPM1M, PPP1R18, PRKCD, PTAFR, PTK2B, PTPN6, RASSF5, RELB, RHOG, RIN3, RNF149, RNF19B,
RPS6KA1, SBNO2, SECTM1, SELPLG, SH3BP1, SHKBP1, SIGLEC1, SIGLEC14, SIGLEC5, SIGLEC9, SIPA1, SIRPA, SIRPB1, SLC15A3, SLC43A2, SMAP2, SPI1, SQOR, STAT6, STK40, STX11, STXBP2, TAP1, TBXAS1, TCIRG1,
TFEB, TGFB1, THEMIS2, TLR2, TLR4, TLR8, TMEM127, TNFAIP2, TNFRSF14, TNFRSF1B, TNIP1, TOM1, TRAF1, TRIM25, TYK2, TYMP, TYROBP, UNC93B1, VASP, VAV1, VSIR, WAS, WIPF1, ZC3H12A, ZDHHC18
